Organism: Homo sapiens
Source: Enrichr library Rummagene transcription factors
Set type: gene sets mined from supplementary tables of open-access papers
Resource: https://rummagene.com/

Genes (320):
SFXN1, U2SURP, NME9, KIF19, RNF168, ADAMTS6, ETFA, FREM2, ZAN, WWC2, HNF4G, ZNF541, ANK2, BMP5, IPO5, CAVIN1, PTPRK, GJA10, ENPP7, MAML1, RSPO2, RASAL2, BZW1, LHX3, TNXB,
METTL8, NEK9, FREM3, COPB2, GRK1, PCDH9, MINAR1, KDR, MACROD2, MMP17, AOX1, IDE, PMAIP1, ELMO1, CTAGE8, CDH9, ZNF775, TMPRSS13, UNC79, COL4A2, TNXA, TNFRSF19, APC, ASNSD1, COL22A1,
DCAF8, SNPH, ENPP2, TBXAS1, CLSPN, ETV5, MATK, CPA4, SCAF1, MSLN, IFT43, PMFBP1, VNN1, KCNC2, ZFHX3, KCNK12, SUPT3H, KIF1A, RREB1, VPS18, DPYS, TMPRSS11B, GABRB3, FLRT2, PREX2,
GNAO1, AARD, TP53BP1, FBXO38, RAB3IP, BDP1, ATP8B2, PCDH15, KIAA0586, SV2B, FHIT, KCNT1, GRHL1, SCN2B, GTF2IRD1, TMEM132B, ITGA4, ABCB1, RERG, CTAGE9, CTAGE1, PPFIBP1, BIRC2, RIMS1, CHUK,
LCMT1, ADGRG6, SPTA1, CDH11, TNIP2, SH3RF3, AKR1C4, CD6, LRRC8E, MED23, USH1G, GSTM3, ZMYM4, EVX2, ITGAM, COL6A5, SYCE1L, FAM186A, BRPF1, VWA8, SLC26A9, AKR1C2, TBL1XR1, MYT1L, RNASE10,
MGAT5B, MAP9, MAP3K6, NME8, CRIPT, ADAMTS16, FBXL13, KIF13B, AHNAK2, PHACTR2, SDK1, RGS11, ANK1, ADCY2, KCNN1, SCRT2, GRIN2A, IFT46, OBSCN, SPATA31D1, TSPOAP1, HECW1, SLC7A14, DLG1, RAPSN,
CDH18, CTH, REG3A, TP63, GUCY1A2, CADPS2, KLHL30, RNF217, CERK, MTFR1, FAT2, CFAP69, MON2, REG3G, BOD1L1, TNIK, SOX11, TRPC4, CTNNA2, GLT1D1, ESYT3, SEMA5B, CA4, MAP3K5, FADS6,
BTG4, GPRC6A, ABCC6, CCDC93, NR4A3, DYSF, ZC3HAV1, PCDHGA1, RC3H1, KDM5B, TNC, CAMK2B, SHPRH, GRM3, PTN, FGG, PTPRZ1, RTRAF, SPRED1, INSC, HYDIN, GFRA4, SESN2, LRRFIP1, PIEZO2,
TMTC3, EFR3A, TGM4, KLHL20, KIAA0232, KCNT2, FBRSL1, VWA5B1, PTGS1, ARNT2, HELZ2, RGS16, PLXNC1, TOX3, B3GLCT, VIL1, DRC1, GARRE1, FBXW10, N4BP2L2, DNAH11, CTAGE15, MTREX, LAMA4, TRIO,
C7, CALD1, SRL, CFAP91, OPRK1, COL5A1, LAMB3, CTAGE6, USP48, STXBP5L, PRSS35, GPR107, SETX, RANBP3L, PKNOX2, FOXK2, CDH5, TNFSF11, SLC12A2, VSTM2A, MRS2, CCNF, REST, AKR1C3, LAMA1,
LRTM3, HECTD4, BBS9, TAF15, MRPS21, CDK5RAP3, MUC6, TRPM6, SEPTIN10, ATR, PRSS37, KIAA1143, RAB37, TCF7L2, NYAP2, NFRKB, ADGRL3, NEB, CASR, SBSN, GRHL3, ABCA13, MEFV, AKR1C1, GRIK1,
ALK, RFX1, MIA2, THBS2, FNIP2, RELN, MTHFD1L, CMSS1, POLR3B, RANBP2, CFAP46, TSPAN18, COL2A1, FBXW10B, DARS1, GTF3C1, GRK5, UTRN, RRBP1, GPD2, CD101, LRRK2, CTAGE4, FAM171A1, DAAM2,
MON1B, RAB2A, ANKS6, GLIS1, ROBO2, RNPC3, TRIM26, CCDC82, STAT4, PRDM2, MIDN, ST8SIA1, KCTD21, FRK, NACAD, LRP2, LAMB1, VPS13B, CCN6, APLNR

Gene list: PMC7181746-41467 2020 15886 MOESM8 ESM.xlsx-Patient 12 CCF-Affected Genes PITX1
Study: PMC7181746
